Organism: Homo sapiens
Source: Harmonizome dataset Pathway Commons Protein-Protein Interactions
Set type: interacting protein
Association: protein-protein associations from low-throughput or high-throughput protein-protein interaction data
Measurement: association by data aggregation

Genes (350):
MCM4, ALPK3, KIF12, CPSF2, NRDC, RPS21, HOXB5, ATP6V1D, SLC25A10, PRR11, KIAA0319, C4A, SHE, ZNF354B, PFDN2, PLA2G4A, BUB1, SIPA1L3, TUFM, SMTN, ZNF586, DUSP15, EP400, FLNA, CDC5L,
SUCLG1, ZBTB40, MFHAS1, MIDEAS, CALD1, EPC1, IGF2BP2, RBFA, PPA2, ANLN, RFX7, ADNP, KLF10, DENND3, PLEKHH1, RPS27L, RHOA, LIMS1, AIFM2, KANK2, ABCA1, TRABD2A, EXOSC1, TRAP1, RAB11FIP5,
HK1, IMMT, IL16, CALCOCO2, MCF2L2, ARFGAP1, QPCTL, TUBA4A, FAF2, CEP170, ST6GALNAC6, SMYD4, TNFRSF18, SMARCA5, BRWD1, TUBB3, OPHN1, BRD10, UBA52, SETX, NAIP, PPIP5K2, ABRA, ATXN7, COIL,
CEP55, ZC3H18, LBX2, MRPL14, DHX58, ATM, USP10, LOX, PREX2, FANCM, MYO18A, RPL26L1, TRRAP, TNPO1, PDLIM4, ACACA, CACNA1G, PRRC2A, CSMD2, RUNX1, TAF2, NPTX2, MTRF1, PTBP1, WIPF1,
CROCC, KARS1, RHOQ, ZNF740, PCBP2, BPTF, RRP1B, MAP7D1, LUZP1, SGO2, RALGAPA1, FRMD6, TUBB6, RHOU, TMEM131L, CDC26, OTUD4, GNB1, HSPB1, TMPRSS11A, RPP30, POP4, HDAC6, ACACB, FASTKD1,
CKAP4, PGD, NFIL3, TBL2, CDV3, DDX24, RHOG, PSMC1, H1-1, MRGBP, CFL1, SERPINH1, BAHCC1, RPS2, TNS2, DTNBP1, CDC42, ZBTB18, CBFB, SUCLG2, ETV6, RHOT1, LGALS1, MCTP2, DYNLRB1,
DACT1, DISC1, CNOT4, ZNF106, UQCRFS1, CHAF1B, H2AZ1, ADAMTS20, SNX19, H2AC4, RHOBTB1, MUC3A, XYLT1, DNAJB12, CDC42EP1, AHNAK, TENM2, ABCA9, NAV3, DYNC1LI1, GABRR1, H3-3A, MAP1A, LNX1, RHOJ,
NCOR2, AP4B1, NPR1, RBM39, POLG, CNTN5, TEX2, INSM1, FOSL2, SUMO2, ELFN1, LRP1B, DENND6B, RBM10, MRTFA, CSF1, AHNAK2, FASLG, DIRAS2, ARG1, CFAP91, TDG, ABCB1, PSMA3, FAM117B,
CENPV, SHANK2, PALD1, USP48, GFI1B, MYO1D, IL1B, ARF6, BICRA, CLSTN1, FRMPD4, RAC3, PHF6, PDHA2, TPP1, RPS16, CTBP1, RHOB, MAP3K5, FZR1, HADHB, ZZEF1, JUN, ATP5PO, RRM1,
ETV3, MAGEB10, NCOR1, SMC6, SNRPD2, ZC3H7B, RBFOX2, CLEC11A, ENO3, ERBIN, DIP2B, RAG1, SBNO2, AJAP1, ZFHX3, OBSCN, DPM1, H2BC14, FN1, CNOT11, RHOT2, XKRX, SH3RF1, ARID4B, RHOH,
TPH1, RHOV, DNAH8, ERP44, SEC11C, SDHA, RAC2, PDS5B, KIF20B, YAF2, FOXC2, AGK, NPC1L1, SUMO3, HNRNPC, EHHADH, CYP2U1, TXN, RAC1, NUP98, FZD10, GFPT1, FERMT3, MYC, ITGAL,
RUNX2, RHOF, PLOD2, TRPM1, PAK1, MAP3K7, RPRD2, MIB1, SNCAIP, MATN4, CTR9, MAX, GSK3B, USP36, ARID5B, PKM, ZNF541, RAD50, MAST4, POLR3A, DDX51, CAVIN3, CCM2L, MAP3K1, ZNF703,
CDK5RAP2, PML, NDEL1, SNRPF, RHOD, GEMIN5, ACTC1, PRG4, MUC5AC, SQOR, RIMS2, UBTF, PSMD2, AGPAT1, HSD17B4, HIRA, LCN12, PRKAR1B, TRAK1, PADI2, GTF3C4, SACS, CYBA, PHF20, HCFC2,
MED12L, SAMD9L, PITX2, RHOC, EPHB2, PPP2R3B, NOMO2, ATP5F1C, MAGI1, HOXA10, WDFY3, SPATA31H1, RHOBTB2, PRKD2, PAM, SYNE1, LGALS7B, KMT2A, GPR158, DDX47, SDF4, CACNA1A, TNR, UBA1, KCNG3

Gene set: KALRN
kalirin, RhoGEF kinase. Huntington's disease (HD), a neurodegenerative disorder characterized by loss of striatal neurons, is caused by an expansion of a polyglutamine tract in the HD protein huntingtin. This gene encodes a protein that interacts with the huntingtin-associated protein 1, which is a huntingtin binding protein that may function in vesicle trafficking. Alternatively spliced transcript variants encoding different isoforms have been described. [provided by RefSeq, Jul 2008] (NCBI Entrez Gene Database, 8997)
Link: http://www.ncbi.nlm.nih.gov/gene/8997
